FNDC9 (Homo sapiens): relations recorded in MSigDB transcription factor motif sets

FNDC9 has its expression controlled by CRX; HSF1; HSF2; PPARA.